# DNA N-glycosylase activity (GO:0019104)

Organism: Mus musculus
Source: miEAA, GO Annotations indirect mature

microRNAs (3):
- mmu-miR-466f-3p
- mmu-miR-1896
- mmu-miR-1199-5p
